# crossover interference variant

Organism: Caenorhabditis elegans
Source: WormBase phenotype annotations

Animals differ from controls in respect to the frequency of expected double crossover events observed.

Genes whose perturbation gives this phenotype (3):
- syp-1 (uncharacterized protein): (RNAi) WBPaper00044282
- syp-2 (Biogenesis of lysosome-related organelles complex 1 subunit 1): (RNAi) WBPaper00044282
- syp-3 (Synaptonemal complex protein 3): (RNAi) WBPaper00044282

Identifier: WBPhenotype:0002084
Parent terms: is a crossover variant
